# stearoyl-CoA 9-desaturase activity

Organism: Homo sapiens
Source: Gene Ontology annotations
Aspect: molecular function
Evidence codes: EXP inferred from experiment; IBA biological aspect of ancestor; IDA direct assay; IEA electronic annotation; TAS traceable author statement

Catalysis of the reaction: 2 Fe(II)-[cytochrome b5] + 2 H+ + O2 + octadecanoyl-CoA = (9Z)-octadecenoyl-CoA + 2 Fe(III)-[cytochrome b5] + 2 H2O.

Genes annotated directly (3):
- FADS2 (fatty acid desaturase 2): enables, IEA
- SCD (stearoyl-CoA desaturase): enables, TAS PMID:10229681; EXP PMID:15610069; IDA PMID:15907797; IDA PMID:18765284; 2 more
- SCD5 (stearoyl-CoA desaturase 5): enables, EXP PMID:15610069; IDA PMID:15907797; IDA PMID:22745828; IEA; 1 more

Identifier: GO:0004768
Parent terms: is a acyl-CoA desaturase activity
